# MRPS30-DT

Organism: Homo sapiens
Source: Enrichr library lncHUB lncRNA Co-Expression
Set type: genes whose expression correlates most with the named gene across public RNA-seq samples
Resource: https://amp.pharm.mssm.edu/lnchub/

Genes (100):
BCL2 RUNDC1 DNAJC12 BMPR1B PTPRT RGS22 ELP2 KIF16B RERG IL6ST RABEP1 GFRA1 CCDC170 FGF10 ELOVL5 APBB2 EEIG2 FOXA1 HCAR1 NBPF6 ERBB4 LMX1B SLITRK6 RAB30 PANK3
DEGS2 ZNF24 CCDC74A NPY1R RALGPS2 MLPH LRBA TBC1D9 ATOSA SLC7A2 MRTFB TRPS1 PBX1 DENND1B ZNF92 ZNF552 CYBRD1 KIAA0040 MED13L PCM1 TMEM26 SH3BGRL FAM241A ZNF396 CELSR1
AGTR1 SLC39A6 ZBTB41 POTED EVL CERS6 SCUBE2 SLC35D4 KCNE4 GATA3 WWP1 SPOPL C5AR2 MAGED2 PRLR BTRC VAV3 TLE3 ADAMTS15 FSIP1 STC2 GASK1B IRX5 NBPF4 XBP1
IRX2-DT COX6C TPRG1 SUSD3 KDM4B UGCG DCPH1 TSPAN13 PKIB SIAH2 CT62 TMEM25 MINDY1 CLSTN2 SIDT1 LDLRAD3 AFF3 NEK10 ESR1 NAT1 TTC6 KCTD3 AGR3 SMIM14 MRPS30
